Organism: Homo sapiens
Source: Enrichr library Rummagene transcription factors
Set type: gene sets mined from supplementary tables of open-access papers
Resource: https://rummagene.com/

Genes (40):
- GRM3 (glutamate metabotropic receptor 3)
- NMU (neuromedin U)
- PTCH1 (patched 1)
- FXYD6 (FXYD domain containing ion transport regulator 6)
- CKB (creatine kinase B)
- SEPTIN3 (septin 3)
- SEMA5B (semaphorin 5B)
- PLCH1 (phospholipase C eta 1)
- ZBTB12 (zinc finger and BTB domain containing 12)
- TMEM88 (transmembrane protein 88)
- EFCC1 (EF-hand and coiled-coil domain containing 1)
- CNTNAP2 (contactin associated protein 2)
- MSI1 (musashi RNA binding protein 1)
- SAPCD2 (suppressor APC domain containing 2)
- MAP6 (microtubule associated protein 6)
- RALYL (RALY RNA binding protein like)
- GNG11 (G protein subunit gamma 11)
- ABCC9 (ATP binding cassette subfamily C member 9)
- FXYD6P3 (FXYD domain containing ion transport regulator 6 pseudogene 3)
- TAGLN3 (transgelin 3)
- KCNK12 (potassium two pore domain channel subfamily K member 12)
- DIO3 (iodothyronine deiodinase 3)
- GAREM2 (GRB2 associated regulator of MAPK1 subtype 2)
- CAMKV (CaM kinase like vesicle associated)
- GNG4 (G protein subunit gamma 4)
- PIERCE1 (piercer of microtubule wall 1)
- NEBL (nebulette)
- OCSTAMP (osteoclast stimulatory transmembrane protein)
- ZBTB16 (zinc finger and BTB domain containing 16)
- NUP210 (nucleoporin 210)
- SOX21 (SRY-box transcription factor 21)
- RCOR2 (REST corepressor 2)
- BTBD17 (BTB domain containing 17)
- POU3F2 (POU class 3 homeobox 2)
- FGFR3 (fibroblast growth factor receptor 3)
- BMP3 (bone morphogenetic protein 3)
- NELL2 (neural EGFL like 2)
- ARHGEF16 (Rho guanine nucleotide exchange factor 16)
- CHD7 (chromodomain helicase DNA binding protein 7)
- GLIPR1L1 (GLIPR1 like 1)

Set: PMC5830929-supp Gad.301887.117 Supplemental Table S3.xlsx-Sheet1-Downregulated Genes In CHD7-KD And CHARGE NE Cells AR
Study: PMC5830929
